# 274 min post first-cleavage Ce

Organism: Caenorhabditis elegans
Source: WormBase development annotations

The time period encompassing the 274th minute post first cleavage at 20 Centigrade with respect to Sulston's lineage tree.

Genes expressed at this stage: WBPaper00040986 (80):
myrf-2, fkh-4, tbx-11, attf-4, T22C8.3, rad-54.L2, mep-1, cnd-1, hlh-3, mab-5, nhr-171, madf-10, tbx-9, lin-11, sdz-28, vab-7, nhr-67, B0310.2, rbm-26, alr-1, dpl-1, F16B12.6, mir-57, lsy-27, swsn-7,
sma-9, pbrm-1, ceh-32, elt-1, mnm-2, lin-32, hlh-26, zip-8, sup-37, R144.3, eor-1, dhhc-10, unc-130, dpy-31, ceh-41, eef-1A.1, ges-1, pha-4, cdc-5L, pros-1, C25D7.10, saeg-2, tlp-1, lin-39, nfyb-1,
moe-3, tbx-35, cep-1, nhr-23, ceh-16, pgp-3, F21D5.9, egl-27, nhr-2, gadr-1, tbx-8, pal-1, glp-1, ceh-43, C50F7.5, egl-5, ceh-36, hlh-16, lin-26, nhr-49, ama-1, nhr-69, nhr-25, die-1, dsl-1,
ceh-21, tps-2, ceh-6, elt-6, nhr-68

Identifier: WBls:0000385
Parent terms: is a occurrent; is a C. elegans life stage occurring during gastrulation; part of gastrulating embryo Ce
